Organism: Homo sapiens
Source: miEAA, GO Annotations indirect mature

microRNAs (7):
- hsa-miR-7-5p
- hsa-miR-127-3p
- hsa-miR-155-5p
- hsa-miR-1285-3p
- hsa-miR-34a-5p
- hsa-miR-375-3p
- hsa-miR-30a-5p

microRNA set: protein-glutamine glutaminase activity (GO:0050568)
